purine nucleobase metabolic process
Xenopus laevis, Gene Ontology annotations

The chemical reactions and pathways involving purine nucleobases, one of the two classes of nitrogen-containing ring compounds found in DNA and RNA, which include adenine and guanine.

Identifier: GO:0006144
Synonyms: purine base metabolic process; purine base metabolism
Parent terms: is a nucleobase metabolic process; is a purine-containing compound metabolic process
Child terms with annotated genes: purine nucleobase catabolic process (1); purine nucleobase biosynthetic process (4); adenine metabolic process (1); guanine metabolic process (1)
Aspect: biological process
Evidence codes: IEA electronic annotation

Genes annotated directly (2):
- urah.L (urate (5-hydroxyiso-) hydrolase L homeolog): acts upstream of or within, IEA
- urah.S (urate (5-hydroxyiso-) hydrolase S homeolog): acts upstream of or within, IEA

Further genes annotated to more specific terms (5):
aprt.L gda.L ppat.S gart.L ppat.L
